GO term: condensin complex
Species: Escherichia coli K-12
Database: Gene Ontology annotations
Description: A multisubunit protein complex that plays a central role in chromosome condensation in meiosis and mitosis.
Identifier: GO:0000796
Parent terms: is a protein-containing complex; part of chromosome
Aspect: cellular component
Evidence codes: IDA direct assay; IPI physical interaction

Genes annotated directly (3):
- mukB (chromosome partitioning protein MukB): part of, IDA PMID:16740950; IPI PMID:19674109
- mukE (chromosome partitioning protein MukE): part of, IPI PMID:19674109
- mukF (chromosome partitioning protein MukF): part of, IPI PMID:19674109
